Organism: Rattus norvegicus
Source: Rat Genome Database disease ontology annotations
Evidence codes: ISO sequence orthology

Genes annotated directly (2):
- Ahr (aryl hydrocarbon receptor): ISO from CTD PMID:21804081
- Il13 (interleukin 13): ISO PMID:19220774

Disease: peanut allergy
A legume allergy that is an allergy or hypersensitivity to dietary substances from peanuts causing an overreaction of the immune system which in a small percentage of people may lead to severe physical symptoms.
Identifier: DOID:4378
Synonyms: allergy to peanuts; groundnut hypersensitivity; peanut allergic reaction; peanut allergies; peanut hypersensitivity
Parent terms: is a legume allergy
